General transcription factor IIIC complex subunits (GTF3C)
Homo sapiens, HGNC gene groups

References: PMID:26060179.

Identifier: HGNC group 1747
Parent terms: subgroup of General transcription factors (GTF)

Members (6):
- GTF3C1 (general transcription factor IIIC subunit 1)
- GTF3C2 (general transcription factor IIIC subunit 2)
- GTF3C3 (general transcription factor IIIC subunit 3)
- GTF3C4 (general transcription factor IIIC subunit 4)
- GTF3C5 (general transcription factor IIIC subunit 5)
- GTF3C6 (general transcription factor IIIC subunit 6)
